Osteoblast, Aortic valve
Mus musculus, CellMarker 2.0

Cell Ontology: CL:0000062
Papers: DUSP26 induces aortic valve calcification by antagonizing MDM2-mediated ubiquitination of DPP4 in human valvular interstitial cells. European heart journal 2021 (PMID 34179958)
Tissue: Aortic valve
Condition: normal

Marker genes (3):
- osteocalcin: experiment (PMID 34179958)
- Runx2 (runt related transcription factor 2): experiment (PMID 34179958)
- osterix: experiment (PMID 34179958)
